Phenotype: nuclear position: abnormal
Species: Saccharomyces cerevisiae S288C
Database: Saccharomyces Genome Database phenotype annotations
Description: The location of the nucleus or nuclei within a cell or between separating cells.

Genes whose perturbation gives this phenotype (45):
- ACM1 (Acm1p): null, classical genetics, binucleate large-budded mother cells are observed PMID:22189709
- ARP1 (actin-related protein 1): null, classical genetics, reduced temperature (15°C), nuclear migration is altered; increased percentage of anucleate and multinucleate cells PMID:8069915; overexpression, classical genetics, nuclear migration is altered PMID:8069915; null, classical genetics, elevated proportion of binucleate mother cells PMID:9201714
- BIK1 (Bik1p): null, homozygous diploid, permissive temperature (30°C) | alpha-factor block release, during anaphase, nuclear DNA segregation primarily in the mother cell (10-34%); increased formation  PMID:2277073
- BIL2 (Bil2p): null, classical genetics, α-factor (100μM), nuclear position is compromised in the null mutant during mating projection formation, implicating a PMID:38656798
- BIM1 (microtubule-binding protein BIM1): null, classical genetics, permissive temperature (30°C), significant increase in the frequency of improper nuclear migration; defects in nuclear division wit PMID:9398684; null, classical genetics, defects in nuclear migration PMID:36884292
- BNI1 (formin BNI1): null, classical genetics, anaphase occurs in the mother in 23% of large-budded cells, compared to only 2% of wt cells PMID:10085294; null, classical genetics, alpha-factor, severe defect in nuclear migration to the shmoo projection; 66% of nuclei migrate to the base of the PMID:10085294
- BUD6 (formin-mediated actin nucleation enhancer): null, classical genetics, alpha-factor, moderate defect in migration of nuclei to the shmoo projection; 42% of nuclei migrate to the base of PMID:10085294
- CAP2 (F-actin-capping protein subunit beta): null, classical genetics, slight defect in nuclear migration, further exacerbated in an ARP1 double null PMID:8069915
- CCT2 (chaperonin-containing T-complex subunit CCT2): conditional, classical genetics, reduced temperature (14°C), ~10% of cells contain two nuclei in one cell body; >40% of large budded cells contain an undivided n PMID:7916460; conditional, classical genetics, reduced temperature (14°C), ~10% of cells contain two nuclei in one cell body PMID:7916460
- CCT3 (chaperonin-containing T-complex subunit CCT3): conditional, classical genetics, reduced temperature (14°C), ~10% of cells contain two nuclei in one cell body; >40% of large budded cells contain an undivided n PMID:7916460
- CDC48 (AAA family ATPase CDC48): conditional, classical genetics, elevated temperature (38.5°C), metaphase-arrested cells often contain nuclei that are displaced from the bud neck PMID:20483956
- CHK1 (serine/threonine protein kinase CHK1): null, classical genetics, DNA damage checkpoint-arrested cells PMID:17586685
- CIK1 (Cik1p): null, classical genetics, alpha-factor (2 hr), pheromone-induced nucleus migration is defective (nucleus further from shmoo tip than in wildtype PMID:19386762
- CMD1 (calmodulin): conditional, classical genetics, elevated temperature (37°C) PMID:8310294
- CNM67 (Cnm67p): null, classical genetics PMID:10649453; null, homozygous diploid, severe nuclear migration defect; 26% of mother cells are binucleate, 14% contain 3 - 8 nuclei, and 5 PMID:9571234
- DYN1 (dynein heavy chain): reduction of function, classical genetics, elevated proportion of binucleate mother cells PMID:9201714; null, classical genetics, increased proportion of binucleate cells PMID:22385961
- DYN3 (dynein light intermediate chain): null, classical genetics, impaired nuclear migration PMID:14764870; null, classical genetics, impaired nuclear migration PMID:15642746
- EBP2 (Ebp2p): reduction of function, classical genetics, increased percentage of cells with nucleus positioned at bud neck PMID:15515129
- FIN1 (Fin1p): overexpression, classical genetics, the entire nucleus moves to the bud without segregating chromosomes PMID:19948764
- FKH2 (forkhead family transcription factor FKH2): null, classical genetics, cells with a fragmented spindle and incompletely separated nuclei and cells with separated nuclei an PMID:10899128
- GPA1 (guanine nucleotide-binding protein subunit alpha): conditional, classical genetics, elevated temperature (37°C) | alpha-factor (2 hr), pheromone-induced nucleus migration is defective (nucleus further from shmoo tip than in wildtype PMID:19386762; overexpression, classical genetics, alpha-factor (2 hr), pheromone-induced nucleus migration is defective (nucleus further from shmoo tip than in wildtype PMID:19386762; repressible, classical genetics, alpha-factor (2 hr), pheromone-induced nucleus migration is defective (nucleus further from shmoo tip than in wildtype PMID:19386762
- IQG1 (Iqg1p): repressible, classical genetics, nuclear segregation defect 6-9 hours after repression; multinucleate cells accumulate due to a cytok PMID:9382845
- IRR1 (cohesin subunit IRR1): reduction of function, heterozygous diploid, increased nuclear segregation defects; binucleate cells constituted ~15–20% of all cells, compared t PMID:18617290
- JNM1 (Jnm1p): reduction of function, classical genetics, elevated proportion of binucleate mother cells PMID:9201714; null, classical genetics, reduced temperature (13°C) PMID:16729061
- KAR3 (Kar3p): null, classical genetics, alpha-factor (2 hr), pheromone-induced nucleus migration is defective (nucleus further from shmoo tip than in wildtype PMID:19386762
- KAR9 (Kar9p): null, classical genetics, nuclear position is aberrant in up to 50% of large-budded cells; either the nuclei are not located a PMID:10085294; null, classical genetics, alpha-factor, severe defect in nuclear migration to the shmoo projection; 66% of nuclei migrate to the base of the PMID:10085294; null, classical genetics, defects in nuclear migration PMID:36884292
- KIP2 (Kip2p): null, classical genetics PMID:9693366
- KIP3 (tubulin-dependent ATPase KIP3): null, classical genetics PMID:9693366
- LDB18 (Ldb18p): null, classical genetics, reduced temperature (13°C) PMID:16729061
- MCD1 (kleisin alpha): repressible, classical genetics, anaphase-like state, severe disruption of nuclear segregation in cdc20-arrested cells that are in an anaphase-like state; PMID:36196991
- MDM1 (Mdm1p): conditional, classical genetics, elevated temperature (37°C), nuclei are located in the mother cell but do not move into the neck; buds are devoid of nuclei PMID:2202739
- NDL1 (Ndl1p): null, classical genetics, microtubule-mediated nuclear migration defect PMID:15965467
- NUD1 (Nud1p): conditional, classical genetics, elevated temperature (37°C), 28% of large-budded cells (80% total), displayed a failure in nuclear migration; defect reduced to 6 PMID:11101520
- NUF2 (kinetochore-associated Ndc80 complex subunit NUF2): conditional, classical genetics, elevated temperature (36°C), uniform first cycle arrest with nuclei containing a short spindle that are located in the bud neck PMID:8188751
- PAC1 (Pac1p): reduction of function, classical genetics, elevated proportion of binucleate mother cells PMID:9201714
- PAC10 (tubulin-binding prefolding complex subunit PAC10): reduction of function, classical genetics, elevated proportion of binucleate mother cells PMID:9201714
- PAC11 (dynein intermediate chain): null, classical genetics, elevated proportion of binucleate mother cells PMID:9201714
- RLM1 (Rlm1p): null, classical genetics, Defects in nuclear migration PMID:34627408
- SAF1 (SCF ubiquitin ligase complex subunit SAF1): null, classical genetics, Defects in nuclear migration PMID:34627408
- SGT1 (co-chaperone SGT1): conditional, classical genetics, elevated temperature (37°C), large budded with nucleus positioned at or near the neck between mother and daughter cell; 52% PMID:10445024
- SPC72 (gamma-tubulin complex subunit SPC72): conditional, classical genetics, elevated temperature (37°C) | alpha-factor block release, nuclear migration defects PMID:9670012; null, classical genetics, nuclear migration defect; one third have a single nucleus, one third have two nuclei and the remaini PMID:9718373; conditional, classical genetics, elevated temperature (37°C), chromosomes located away from the bud neck in large budded cells relative to wt; 75% of cells that c PMID:9606209
- SPC97 (gamma-tubulin-complex subunit SPC97): conditional, classical genetics, elevated temperature (37°C) | alpha-factor block release, arrest with the nucleus located in the bud neck (90%) or in one cell body (8%) PMID:9130700; conditional, classical genetics, elevated temperature (37°C) | alpha-factor block release, arrest with the nucleus located in the bud neck (71%) or in one cell body (29%) PMID:9130700
- TCP1 (chaperonin-containing T-complex alpha subunit TCP1): conditional, classical genetics, reduced temperature (15°C), half of the large budded cells are mononucleate with chromosomal DNA at random positions; many unbud PMID:1901944; conditional, classical genetics, reduced temperature (15°C), abnormally distributed nuclei; 15% mononucleate cells and 6% aploid cells within the 30% large budde PMID:7865875; conditional, classical genetics, elevated temperature (37°C), abnormally distributed nuclei; 44% mononucleate cells and 12% containing two nuclei in the mother ce PMID:7865875; 1 more
- TEM1 (Ras family GTPase TEM1): conditional, classical genetics, semi-permissive temperature (30°C), increased proportion of binucleate cells PMID:22385961
- TUB2 (beta-tubulin): reduction of function, classical genetics, restrictive temperature (10°C), nuclei are mis-located and mis-segregated in mitotic cells PMID:21042413; reduction of function, classical genetics PMID:30674462
